microRNA set: negative regulation of intrinsic apoptotic signaling pathway in response to DNA damage
Species: Homo sapiens
Database: miEAA, miRPathDB GO Biological process mature

microRNAs (16):
hsa-miR-124-3p, hsa-miR-125a-5p, hsa-miR-125b-5p, hsa-miR-126-3p, hsa-miR-133b, hsa-miR-138-5p, hsa-miR-153-3p, hsa-miR-184, hsa-miR-199a-5p, hsa-miR-204-5p, hsa-miR-211-5p, hsa-miR-29a-3p, hsa-miR-34a-3p, hsa-miR-34a-5p, hsa-miR-451a, hsa-miR-708-5p
